Gene set: KEGG_MEDICUS_REFERENCE_HIF_2A_SIGNALING_PATHWAY
Species: Homo sapiens
Database: MSigDB 2026.2.Hs, KEGG MEDICUS pathways
Description: Pathway Definition from KEGG: EPAS1 == ARNT => (VEGFA,CXCL8,GLUT1,EPO). HIF-2A signaling pathway. Pathway ID: N01870. Pathway type: Reference. Pathway class: nt06542 HIF signaling.
Exact source: N01870

Members (6):
- EPO (erythropoietin)
- EPAS1 (endothelial PAS domain protein 1)
- SLC2A1 (solute carrier family 2 member 1)
- ARNT (aryl hydrocarbon receptor nuclear translocator)
- CXCL8 (C-X-C motif chemokine ligand 8)
- VEGFA (vascular endothelial growth factor A)
